GSK198271A
Homo sapiens, Probes & Drugs

Targets (9):
- TNK1 (tyrosine kinase non receptor 1): inhibitor; biochemical pActivity 6.2
- TAOK3 (TAO kinase 3): inhibitor; biochemical pActivity 5.81
- HCK (HCK proto-oncogene, Src family tyrosine kinase): inhibitor; biochemical pActivity 6.27
- EGFR (epidermal growth factor receptor): inhibitor; biochemical pActivity 5.8
- RIPK3 (receptor interacting serine/threonine kinase 3): inhibitor; biochemical pActivity 6.08
- LYN (LYN proto-oncogene, Src family tyrosine kinase): inhibitor; biochemical pActivity 6.03
- DDR1 (discoidin domain receptor tyrosine kinase 1): inhibitor; biochemical pActivity 6.15
- MAPK11 (mitogen-activated protein kinase 11): inhibitor; biochemical pActivity 5.81
- YES1 (YES proto-oncogene 1, Src family tyrosine kinase): inhibitor; biochemical pActivity 6.37
